Organism: Macaca mulatta
Source: Gene Ontology annotations
Aspect: cellular component
Evidence codes: IBA biological aspect of ancestor; IEA electronic annotation

Genes annotated directly (1):
- MYL1 (myosin light chain 1): is active in, IBA

Genes annotated directly: located in, IEA (13):
CRYAB, DES, GJA1, HSPB1, MYH1, MYH13, MYH3, MYH4, MYH6, PLEC, PPP1R12A, SMPX, SMTNL1

Further genes annotated to more specific terms (184):
A0A5F8APL3, A0A5F8APT4, A0A5F8ATV9, ABCC9, ABLIM2, ABRA, ACTA1, ACTA2, ACTC1, ACTG1, ACTN1, ACTN2, ACTN3, ACTN4, ADPRHL1, AHNAK, AKAP4, ANKRD1, ANKRD2, ANKRD23, ARF1, ARHGEF25, ASB2, ATP2B4, BAG3,
BMP10, C9H10orf71, CACNA1D, CACNA1S, CALM1, CALM2, CALM3, CAPZB, CASQ1, CASQ2, CFL2, CMYA5, COL6A1, CSRP2, CSRP3, CTNNB1, DCTN4, DMD, DNAJB4, DNAJB6, DST, FBP2, FBXO32, FHL3, FKBP1A,
FKBP1B, FRG1, FXR1, GGPS1, GLRX3, H9H3N9, HOMER1, IGFN1, IGSF22, ILK, ITGB1, ITGB1BP2, JPH1, JPH2, JUP, KAT2B, KCNJ8, KCNN1, KCNN2, KCNN3, KLHL40, KLHL41, KRT19, KY, LDB3,
LMAN1, LMOD1, LMOD2, LMOD3, LOC695267, LOC698743, LOC708538, LRRC10, LRRC39, MMP2, MTM1, MTMR12, MYBPC1, MYBPC2, MYBPC3, MYBPH, MYBPHL, MYH10, MYH11, MYH15, MYH7, MYH7B, MYL12B, MYL2, MYL3,
MYL4, MYL7, MYL9, MYO18B, MYOD1, MYOM1, MYOM2, MYOM3, MYOZ1, MYOZ2, MYOZ3, MYPN, MYZAP, NBR1, NDST1, NEBL, NEXN, NOS1, NRAP, PALLD, PARVA, PARVB, PDLIM1, PDLIM2, PDLIM3,
PDLIM4, PDLIM5, PDLIM7, PECAM1, PGM5, PKD2L2, PPP1R12B, PPP2R5A, PPP3CB, PVALEF, PYROXD1, REM1, RYR1, RYR2, RYR3, SCN1A, SCN3B, SCN5A, SIMC1, SMN1, SPTAN1, SPTBN1, SQSTM1, SRI, STUB1,
SYNC, SYNE1, SYNE2, SYNM, SYNPO2, SYNPO2L, TCAP, TLR9, TMEFF1, TMOD1, TMOD2, TMOD3, TMOD4, TNNC1, TNNC2, TNNI1, TNNI2, TNNI3, TNNT1, TNNT2, TNNT3, TPM1, TPM2, TPM3, TPM4,
TRIM32, TRIM54, TRIM63, TTN, TUFT1, TWF1, UNC45B, VCL, XIRP2

GO term: contractile muscle fiber
Fibers, composed of actin, myosin, and associated proteins, found in cells of smooth or striated muscle.
Identifier: GO:0043292
Synonyms: contractile fibre
Parent terms: is a intracellular membraneless organelle; is a supramolecular fiber; part of cytoplasm
Child terms with annotated genes: muscle myosin complex (2); myofibril (193); smooth muscle contractile fiber (3)
